Phenotype: Omphalocele
Species: Homo sapiens
Database: Human Phenotype Ontology gene annotations
Description: A midline anterior incomplete closure of the abdominal wall in which there is herniation of the abdominal viscera into the base of the abdominal cord.
Identifier: HP:0001539
Synonyms: Exomphalos; Omphalocoele
Parent terms: is a Hernia of the abdominal wall

Genes with this phenotype in their diseases (84):
- ACTG2 (actin gamma 2, smooth muscle): Megacystis-microcolon-intestinal hypoperistalsis syndrome (ORPHA:2241, occasional)
- AHDC1 (AT-hook DNA binding motif containing 1): AHDC1-related intellectual disability - obstructive sleep apnea - mild dysmorphism syndrome (OMIM:615829, 1/7)
- ALG9 (ALG9 alpha-1,2-mannosyltransferase): Gillessen-Kaesbach-Nishimura syndrome (OMIM:263210, 2/5); ALG9-CDG (ORPHA:79328, occasional)
- AMER1 (APC membrane recruitment protein 1): osteopathia striata with cranial sclerosis (OMIM:300373, very rare)
- AR (androgen receptor): Non-syndromic posterior hypospadias (ORPHA:95706, occasional)
- BHLHA9 (basic helix-loop-helix family member a9): Tibial aplasia-ectrodactyly syndrome (ORPHA:3329, occasional)
- CD96 (CD96 molecule): C syndrome (OMIM:211750); C syndrome (ORPHA:1308, occasional)
- CDKN1C (cyclin dependent kinase inhibitor 1C): Beckwith-Wiedemann syndrome (OMIM:130650)
- CEP120 (centrosomal protein 120): short-rib thoracic dysplasia 13 with or without polydactyly (OMIM:616300, 1/2)
- CHD7 (chromodomain helicase DNA binding protein 7): CHARGE syndrome (ORPHA:138, very rare); CHARGE syndrome (OMIM:214800)
- CHUK (component of inhibitor of nuclear factor kappa B kinase complex): cocoon syndrome (OMIM:613630, 2/2)
- COL11A1 (collagen type XI alpha 1 chain): fibrochondrogenesis 1 (OMIM:228520); Fibrochondrogenesis (ORPHA:2021, occasional)
- COL11A2 (collagen type XI alpha 2 chain): Fibrochondrogenesis (ORPHA:2021, occasional)
- DACT1 (dishevelled binding antagonist of beta catenin 1): Craniorachischisis (ORPHA:63260, occasional)
- DLK1 (delta like non-canonical Notch ligand 1): Kagami-Ogata syndrome due to maternal 14q32.2 hypermethylation (ORPHA:254534, occasional); Kagami-Ogata syndrome due to maternal 14q32.2 microdeletion (ORPHA:254528, occasional); Kagami-Ogata syndrome due to paternal uniparental disomy of chromosome 14 (ORPHA:96334, occasional)
- DVL1 (dishevelled segment polarity protein 1): autosomal dominant Robinow syndrome 2 (OMIM:616331, 1/10)
- DVL3 (dishevelled segment polarity protein 3): autosomal dominant Robinow syndrome 3 (OMIM:616894, 1/4)
- DYNC2H1 (dynein cytoplasmic 2 heavy chain 1): Short rib-polydactyly syndrome, Verma-Naumoff type (ORPHA:93271, occasional)
- DYNC2I1 (dynein 2 intermediate chain 1): Short rib-polydactyly syndrome, Verma-Naumoff type (ORPHA:93271, occasional)
- DYNC2I2 (dynein 2 intermediate chain 2): Short rib-polydactyly syndrome, Verma-Naumoff type (ORPHA:93271, occasional)
- FGFR1 (fibroblast growth factor receptor 1): Trigonocephaly 1 (OMIM:190440); Non-syndromic metopic craniosynostosis (ORPHA:3366, occasional)
- FLNA (filamin A): Otopalatodigital syndrome type 2 (ORPHA:90652, frequent); Melnick-Needles syndrome (ORPHA:2484, occasional); otopalatodigital syndrome type 2 (OMIM:304120); 2 more
- FLNB (filamin B): Boomerang dysplasia (ORPHA:1263, frequent)
- FOXF1 (forkhead box F1): alveolar capillary dysplasia with misalignment of pulmonary veins (OMIM:265380, 1/14)
- FRAS1 (Fraser extracellular matrix complex subunit 1): Fraser syndrome (ORPHA:2052, occasional)
- FREM1 (FRAS1 related extracellular matrix 1): Non-syndromic metopic craniosynostosis (ORPHA:3366, occasional); oculotrichoanal syndrome (OMIM:248450, 3/10)
- FREM2 (FRAS1 related extracellular matrix 2): Fraser syndrome (ORPHA:2052, occasional)
- GAD1 (glutamate decarboxylase 1): developmental and epileptic encephalopathy 89 (OMIM:619124, 2/11)
- GeneID:105259599: Beckwith-Wiedemann syndrome (OMIM:130650)
- GLI3 (GLI family zinc finger 3): Greig cephalopolysyndactyly syndrome (OMIM:175700, 1/1)
- GPC3 (glypican 3): Simpson-Golabi-Behmel syndrome (ORPHA:373, frequent)
- GPC4 (glypican 4): Simpson-Golabi-Behmel syndrome (ORPHA:373, frequent)
- GRIP1 (glutamate receptor interacting protein 1): Fraser syndrome (ORPHA:2052, occasional)
- HIC1 (HIC ZBTB transcriptional repressor 1): Miller-Dieker syndrome (ORPHA:531, occasional)
- HOXD13 (homeobox D13): VACTERL/VATER association (ORPHA:887, occasional)
- HYLS1 (HYLS1 centriolar and ciliogenesis associated): hydrolethalus syndrome 1 (OMIM:236680)
- IFT80 (intraflagellar transport 80): Short rib-polydactyly syndrome, Verma-Naumoff type (ORPHA:93271, occasional)
- IFT81 (intraflagellar transport 81): short-rib thoracic dysplasia 19 with or without polydactyly (OMIM:617895)
- IGF2 (insulin like growth factor 2): Beckwith-Wiedemann syndrome (OMIM:130650)
- ISL1 (ISL LIM homeobox 1): Classic bladder exstrophy (ORPHA:93930, occasional)
- KCNQ1 (potassium voltage-gated channel subfamily Q member 1): Beckwith-Wiedemann syndrome (OMIM:130650)
- KCNQ1OT1 (KCNQ1 opposite strand/antisense transcript 1): Beckwith-Wiedemann syndrome (OMIM:130650)
- LMOD1 (leiomodin 1): Megacystis-microcolon-intestinal hypoperistalsis syndrome (ORPHA:2241, occasional)
- LONP1 (lon peptidase 1, mitochondrial): CODAS syndrome (OMIM:600373, 1/4)
- LRP2 (LDL receptor related protein 2): Donnai-Barrow syndrome (ORPHA:2143, frequent); Donnai-Barrow syndrome (OMIM:222448, 16/33)
- MAMLD1 (mastermind like domain containing 1): Non-syndromic posterior hypospadias (ORPHA:95706, occasional)
- MBTPS2 (membrane bound transcription factor peptidase, site 2): Ichthyosis follicularis-alopecia-photophobia syndrome (ORPHA:2273, occasional); IFAP syndrome 1, with or without BRESHECK syndrome (OMIM:308205, 1/13)
- MEG3 (maternally expressed 3): Kagami-Ogata syndrome due to maternal 14q32.2 hypermethylation (ORPHA:254534, occasional); Kagami-Ogata syndrome due to maternal 14q32.2 microdeletion (ORPHA:254528, occasional); Kagami-Ogata syndrome due to paternal uniparental disomy of chromosome 14 (ORPHA:96334, occasional)
- MID1 (midline 1): Opitz GBBB syndrome (ORPHA:2745, occasional)
- MKS1 (MKS transition zone complex subunit 1): Meckel syndrome, type 1 (OMIM:249000)
- MMP14 (matrix metallopeptidase 14): Multicentric osteolysis-nodulosis-arthropathy spectrum (ORPHA:371428, occasional)
- MMP2 (matrix metallopeptidase 2): Multicentric osteolysis-nodulosis-arthropathy spectrum (ORPHA:371428, occasional)
- MTHFR (methylenetetrahydrofolate reductase): Isolated anencephaly (ORPHA:563609, occasional)
- MYH11 (myosin heavy chain 11): Megacystis-microcolon-intestinal hypoperistalsis syndrome (ORPHA:2241, occasional)
- MYLK (myosin light chain kinase): Megacystis-microcolon-intestinal hypoperistalsis syndrome (ORPHA:2241, occasional)
- NEK9 (NIMA related kinase 9): NEK9-related lethal skeletal dysplasia (OMIM:617022, 1/5)
- NFIX (nuclear factor I X): Marshall-Smith syndrome (OMIM:602535)
- NXN (nucleoredoxin): robinow syndrome, autosomal recessive 2 (OMIM:618529, 1/3)
- PAFAH1B1 (platelet activating factor acetylhydrolase 1b regulatory subunit 1): Miller-Dieker syndrome (ORPHA:531, occasional)
- PI4KA (phosphatidylinositol 4-kinase alpha): Combined immunodeficiency-multiple intestinal atresia (ORPHA:436252, very rare)
- PIGN (phosphatidylinositol glycan anchor biosynthesis class N): Fryns syndrome (ORPHA:2059, occasional)
- PLCB4 (phospholipase C beta 4): auriculocondylar syndrome 2B (OMIM:620458, 1/3)
- PORCN (porcupine O-acyltransferase): focal dermal hypoplasia (OMIM:305600); Focal dermal hypoplasia (ORPHA:2092, occasional)
- PPP1R12A (protein phosphatase 1 regulatory subunit 12A): genitourinary and/or brain malformation syndrome (OMIM:618820, 1/12)
- PPP2R3C (protein phosphatase 2 regulatory subunit B''gamma): gonadal dysgenesis, dysmorphic facies, retinal dystrophy, and myopathy (OMIM:618419, 2/4)
- PTCH1 (patched 1): holoprosencephaly 7 (OMIM:610828, 1/8)
- RAB23 (RAB23, member RAS oncogene family): RAB23-related Carpenter syndrome (OMIM:201000)
- RIPK4 (receptor interacting serine/threonine kinase 4): Bartsocas-Papas syndrome 1 (OMIM:263650, 1/1)
- RTL1 (retrotransposon Gag like 1): Kagami-Ogata syndrome due to maternal 14q32.2 hypermethylation (ORPHA:254534, occasional); Kagami-Ogata syndrome due to maternal 14q32.2 microdeletion (ORPHA:254528, occasional); Kagami-Ogata syndrome due to paternal uniparental disomy of chromosome 14 (ORPHA:96334, occasional)
- SEMA3E (semaphorin 3E): CHARGE syndrome (ORPHA:138, very rare)
- SPECC1L (sperm antigen with calponin homology and coiled-coil domains 1 like): SPECC1L-related hypertelorism syndrome (ORPHA:1519, occasional); Teebi hypertelorism syndrome 1 (OMIM:145420, 1/2)
- TBC1D32 (TBC1 domain family member 32): Alsahan-Harris syndrome (OMIM:621307, 2/7)
- THRA (thyroid hormone receptor alpha): congenital nongoitrous hypothyroidism 6 (OMIM:614450)
- TMEM216 (transmembrane protein 216): Meckel syndrome 2 (OMIM:603194, 1/8)
- TMEM94 (transmembrane protein 94): intellectual developmental disorder with cardiac defects and dysmorphic facies (OMIM:618316, 1/10)
- TP63 (tumor protein p63): Classic bladder exstrophy (ORPHA:93930, occasional)
- TRRAP (transformation/transcription domain associated protein): developmental delay with or without dysmorphic facies and autism (OMIM:618454, 1/24)
- TSHB (thyroid stimulating hormone subunit beta): isolated thyroid-stimulating hormone deficiency (OMIM:275100, 1/3)
- TTC7A (tetratricopeptide repeat domain 7A): gastrointestinal defects and immunodeficiency syndrome 1 (OMIM:243150, 2/19); Combined immunodeficiency-multiple intestinal atresia (ORPHA:436252, very rare)
- TWIST2 (twist family bHLH transcription factor 2): ablepharon macrostomia syndrome (OMIM:200110, 3/10); Ablepharon macrostomia syndrome (ORPHA:920, occasional)
- VANGL2 (VANGL planar cell polarity protein 2): Isolated anencephaly (ORPHA:563609, occasional)
- WDR35 (WD repeat domain 35): Short rib-polydactyly syndrome, Verma-Naumoff type (ORPHA:93271, occasional)
- YWHAE (tyrosine 3-monooxygenase/tryptophan 5-monooxygenase activation protein epsilon): Miller-Dieker syndrome (ORPHA:531, occasional)
- ZIC3 (Zic family zinc finger 3): heterotaxy, visceral, 1, X-linked (OMIM:306955, 1/9)

Genes in whose patients this phenotype was looked for and not seen (1):
- MASP1 (MBL associated serine protease 1): 3MC syndrome 1 (OMIM:257920, 0/3)
